Organism: Macaca mulatta
Source: Gene Ontology annotations
Aspect: biological process
Evidence codes: IEA electronic annotation

Genes annotated directly (1):
- DDX17 (DEAD-box helicase 17): involved in, IEA

GO term: miRNA transcription
The cellular synthesis of microRNA (miRNA) transcripts. MicroRNA genes are synthesized as primary (pri) miRNA transcripts and subsequently processed to produce the ~22nt miRNAs that function in gene regulation.
Identifier: GO:0061614
Synonyms: microRNA gene transcription; miRNA gene transcription; pri-miRNA transcription by RNA polymerase II; pri-miRNA transcription from RNA polymerase II promoter; primary miRNA gene transcription
Parent terms: is a DNA-templated transcription; is a miRNA metabolic process
